Organism: Homo sapiens
Source: Harmonizome dataset DisGeNET Gene-Disease Associations
Set type: disease
Association: gene-disease associations curated from genetic association studies
Measurement: genetic association by data aggregation from genome-wide association and other genetic association studies

Genes (102):
- ACAD8 (acyl-CoA dehydrogenase family member 8)
- ACVRL1 (activin A receptor like type 1)
- AHI1 (Abelson helper integration site 1)
- ALK (ALK receptor tyrosine kinase)
- ALLC (allantoicase)
- ANGPT1 (angiopoietin 1)
- ANGPT2 (angiopoietin 2)
- BCL2 (BCL2 apoptosis regulator)
- BCL6 (BCL6 transcription repressor)
- BRAF (B-Raf proto-oncogene, serine/threonine kinase)
- CCND3 (cyclin D3)
- CCR4 (C-C motif chemokine receptor 4)
- CD163 (CD163 molecule)
- CD28 (CD28 molecule)
- CD68 (CD68 molecule)
- CMIP (c-Maf inducing protein)
- CR2 (complement C3d receptor 2)
- CRP (C-reactive protein)
- CTNNB1 (catenin beta 1)
- CXCL13 (C-X-C motif chemokine ligand 13)
- CXCL8 (C-X-C motif chemokine ligand 8)
- CXCR3 (C-X-C motif chemokine receptor 3)
- CXCR5 (C-X-C motif chemokine receptor 5)
- CYGB (cytoglobin)
- DLAT (dihydrolipoamide S-acetyltransferase)
- DNMT3A (DNA methyltransferase 3 alpha)
- DUSP22 (dual specificity phosphatase 22)
- ELAVL2 (ELAV like RNA binding protein 2)
- ENTPD1 (ectonucleoside triphosphate diphosphohydrolase 1)
- EZH2 (enhancer of zeste 2 polycomb repressive complex 2 subunit)
- FBL (fibrillarin rRNA 2'-O-methyltransferase)
- FCGRT (Fc gamma receptor and transporter)
- FIP1L1 (factor interacting with PAPOLA and CPSF1)
- FOXO1 (forkhead box O1)
- FYN (FYN proto-oncogene, Src family tyrosine kinase)
- GAPDH (glyceraldehyde-3-phosphate dehydrogenase)
- GATA3 (GATA binding protein 3)
- GTF2I (general transcription factor IIi)
- HDAC1 (histone deacetylase 1)
- HDAC2 (histone deacetylase 2)
- HGF (hepatocyte growth factor)
- HLA-G (major histocompatibility complex, class I, G)
- ICOS (inducible T cell costimulator)
- IDH1 (isocitrate dehydrogenase (NADP(+)) 1)
- IDH2 (isocitrate dehydrogenase (NADP(+)) 2)
- IFNG (interferon gamma)
- IGH (immunoglobulin heavy locus)
- IL10 (interleukin 10)
- IL21 (interleukin 21)
- IL22 (interleukin 22)
- IL4 (interleukin 4)
- IL5 (interleukin 5)
- IL6 (interleukin 6)
- IRF4 (interferon regulatory factor 4)
- ITK (IL2 inducible T cell kinase)
- KDR (kinase insert domain receptor)
- LEF1 (lymphoid enhancer binding factor 1)
- LOC102723407 (immunoglobulin heavy variable 4-38-2-like)
- LOC102724971 (putative V-set and immunoglobulin domain-containing-like protein IGHV4OR15-8)
- MME (membrane metalloendopeptidase)
- MTOR (mechanistic target of rapamycin kinase)
- MUM1
- NCKIPSD (NCK interacting protein with SH3 domain)
- NOCT (nocturnin)
- NOS1 (nitric oxide synthase 1)
- NOS2 (nitric oxide synthase 2)
- PDCD1 (programmed cell death 1)
- PDGFRA (platelet derived growth factor receptor alpha)
- PDLIM7 (PDZ and LIM domain 7)
- PIK3CA (phosphatidylinositol-4,5-bisphosphate 3-kinase catalytic subunit alpha)
- PIK3CB (phosphatidylinositol-4,5-bisphosphate 3-kinase catalytic subunit beta)
- PIK3CD (phosphatidylinositol-4,5-bisphosphate 3-kinase catalytic subunit delta)
- PIK3CG (phosphatidylinositol-4,5-bisphosphate 3-kinase catalytic subunit gamma)
- PLCG1 (phospholipase C gamma 1)
- PYCARD (PYD and CARD domain containing)
- RAG1 (recombination activating 1)
- RAG2 (recombination activating 2)
- RC3H1 (ring finger and CCCH-type domains 1)
- RHOA (ras homolog family member A)
- RTEL1 (regulator of telomere elongation helicase 1)
- SAMSN1 (SAM domain, SH3 domain and nuclear localization signals 1)
- SIRT1 (sirtuin 1)
- SLPI (secretory leukocyte peptidase inhibitor)
- SMUG1 (single-strand-selective monofunctional uracil-DNA glycosylase 1)
- SPN (sialophorin)
- SRSF2 (serine and arginine rich splicing factor 2)
- STS (steroid sulfatase)
- SYK (spleen associated tyrosine kinase)
- TARP (TCR gamma alternate reading frame protein)
- TBX21 (T-box transcription factor 21)
- TCF7 (transcription factor 7)
- TCL1A (TCL1 family AKT coactivator A)
- TEK (TEK receptor tyrosine kinase)
- TET2 (tet methylcytosine dioxygenase 2)
- TNF (tumor necrosis factor)
- TNFRSF21 (TNF receptor superfamily member 21)
- TNFRSF8 (TNF receptor superfamily member 8)
- TP53 (tumor protein p53)
- TRG (T cell receptor gamma locus)
- VAV1 (vav guanine nucleotide exchange factor 1)
- VEGFA (vascular endothelial growth factor A)
- ZAP70 (zeta chain of T cell receptor associated protein kinase 70)

Set: Angioimmunoblastic Lymphadenopathy
Link: https://www.disgenet.org/browser/0/1/0/C0020981
